Organism: Homo sapiens
Source: Alliance of Genome Resources disease annotations
Evidence codes: IAGP association of genotype and phenotype; IEA electronic annotation

Associated genes (1):
- ARL6IP1 (ARL6 interacting reticulophagy regulator 1): implicated, IAGP | implicated via orthology, IEA based on Arl6IP1 (Dme)

Disease: hereditary spastic paraplegia 61
A hereditary spastic paraplegia that has material basis in mutation in the ARL6IP1 gene on chromosome 16p12.
Identifier: DOID:0110812
Synonyms: autosomal recessive spastic paraplegia 61; autosomal recessive spastic paraplegia type 61; spastic paraplegia-61; SPG61
Parent terms: is a autosomal recessive disease; is a hereditary spastic paraplegia
